Focal EEG discharges with secondary generalization
Homo sapiens, Human Phenotype Ontology gene annotations

Focal EEG discharges that secondarily spread to both hemispheres and can then be recorded over the entire scalp.

Identifier: HP:0011188
Synonyms: Focal EEG discharges with secondary generalisation
Parent terms: is a EEG with focal epileptiform discharges

Genes with this phenotype in their diseases (4):
- KCNQ2 (potassium voltage-gated channel subfamily Q member 2): Self-limited neonatal epilepsy (ORPHA:1949, very frequent)
- MECP2 (methyl-CpG binding protein 2): X-linked intellectual disability-psychosis-macroorchidism syndrome (ORPHA:3077, frequent)
- KCNQ3 (potassium voltage-gated channel subfamily Q member 3): Self-limited neonatal epilepsy (ORPHA:1949, very frequent)
- KCTD7 (potassium channel tetramerization domain containing 7): Progressive myoclonic epilepsy type 3 (ORPHA:263516, frequent)
